# larval A1-7-innervating RP2 motor neuron

Organism: Drosophila melanogaster
Source: Alliance of Genome Resources curated wild-type expression

Motor neuron that innervates the internal dorsal acute, dorsal oblique and LL1 muscles of larval abdominal segments A1 to A7 (Landgraf et al., 2003) via excitatory type Is boutons (Mauss et al., 2009). It exits the ventral nerve cord via the posterior root of the intersegmental nerve (ISN). Unlike other ISN neurons, its soma is located in the same segment as the muscles it innervates (Zarin and Labrador, 2019).

Genes expressed here (4):
- amn (amnesiac): (third instar larval stage, in situ reporter)
- eve (even skipped): (embryonic stage 16, immunohistochemistry) PMID:12417636
- exex (extra-extra): (third instar larval stage, in situ reporter) PMID:27168166
- RapGAP1 (Rap GTPase activating protein 1): (third instar larval stage, in situ reporter) PMID:19602393

Identifier: FBbt:00002207
Synonyms: A1-7 dorsal motor neuron; A1-7 RP2 motor neuron; abdominal RP2 neuron; larval A1-7 MNISN-Is
Parent terms: is a larval RP2 motor neuron; is a abdominal segment motor neuron; is a ventral ectoderm derivative; is a larval external muscle motor neuron; is a larval A1-7-innervating ISN motor neuron
